PD080767
Homo sapiens, Probes & Drugs

Targets (4):
- ESR1 (estrogen receptor 1): biochemical pActivity 6.98; cellular pActivity 6.34
- ESR2 (estrogen receptor 2): biochemical pActivity 7.04; cellular pActivity 6.42
- HDAC1 (histone deacetylase 1): biochemical pActivity 7.66
- HDAC6 (histone deacetylase 6): biochemical pActivity 5.3
